# RHO GTPases Activate WASPs and WAVEs

Organism: Homo sapiens
Source: Harmonizome dataset Reactome Pathways 2024
Set type: pathway
Association: protein-pathway associations from curated pathways
Measurement: association by literature curation

Genes (36):
ARPC4, ARPC5, ARPC1A, WASF1, WASF2, ABI2, MAPK1, NCK1, ABL1, ACTR2, ABI1, BAIAP2, GRB2, NCKAP1L, ARPC3, WIPF1, WASF3, MAPK3, ARPC2, BRK1, PTK2, WASL, RAC1, ARPC1B, CYFIP1,
ACTG1, BTK, WIPF2, CDC42, ACTR3, CYFIP2, WIPF3, NCKAP1, NCKIPSD, ACTB, WAS

Link: https://reactome.org/PathwayBrowser/#/R-HSA-5663213
